Factor: EBF3 (EBF transcription factor 3) (part 4 of 4)
Species: Homo sapiens
Database: GTRD 20.06
Method: at least one ChIP-seq meta-cluster of the factor in the promoter, -1000 to +100 bp from the transcription start site

Bound genes, continued:
EIF1B, NME2, AKT1S1, CDIP1, SHLD3, OAS1, ENSG00000273249, FAAP100, MAP3K12, TMEM42, RELN, INSM2, MIR4650-2, MIR193BHG, ENSG00000278454, ENSG00000271040, TOR1B, ENSG00000245552, NAA35, PARVB, SH3BP2, ENSG00000218226, ADPGK, FLRT1, POLR1G,
ADSS2, ADISSP, EVI5, AC010776.3, AC008622.2, DDR1, GORAB, AKNA, INPP5B, AC135050.4, LOC124904154, LDHB, LOC124905068, USP24, TTC5, REXO4, GUCY1B2, JARID2-AS1, FMO5, TTF2, OSGIN1, MMS22L, ENSG00000231160, AC007834.1, WLS,
TSPAN9-IT1, SGTA, ENSG00000244879, DBT, ZFP62, PARPBP, VPS8, ENTPD1-AS1, KAT6A, GPR22, UBTF, ITGB3BP, RNU4-74P, SCHIP1, ANKH, SALL4, MBTPS1, GUCD1, LINC02846, KCNJ5, MLX, ROSSALIND, SLC12A8, ENSG00000282996, ENSG00000255432,
NAV2-AS4, MPHOSPH6, NOP10, MPLKIP, ZNF428, DUSP5, OSBPL7, MON1B, TUBA3FP, DNASE2B, CAMKV, SH2D2A, ENSG00000234775, HEMK1, AL160291.1, MOB3A, GIPR, ZGRF1, EDN2, ENSG00000250519, PRRC1, ZNF574, POMP, VAV2, MINK1,
DCLRE1B, WNT2, PRLR, SUCLG1, TLN2, BCL2L1, FNDC3A, FBXL13, SLC25A22, ENSG00000226472, BNIP1, HMOX2, SLC10A4, NFYC, LINC01978, EIF3B, PELI1, HIPK1, IMPA1, INTS14, RIDA, MED16, SLC25A11, KBTBD2, TEX10,
METTL16, DHH-AS1, SOCS4, RIN1, SLIT3, ATAD1, CNKSR2, JAK1, PHLDB1, ENSG00000232909, PTRHD1, COA1, NOTCH1, ENSG00000253912, SENP6, NAP1L4, PCBP4, ENSG00000245322, CALML4, ANO10, MT-TI, CPNE1, RNF11, FAM120AOS, LMAN2,
TOR1AIP1, MFGE8, ENSG00000182912, PPID, ZNF331, SH3GLB1, KCND1, SYNE3-AS1, C10orf95-AS1, AC008735.2, IL23A, HAUS5, ENSG00000231747, ACADVL, ENSG00000279093, AL359878.1, DNAH12, KCNJ9, DENND1C, RLIG1, NCKAP1, ENSG00000272146, ENSG00000239911, LINC02833, MEPCE,
LOC124906551, ENSG00000282682, ENSG00000272104, ENSG00000238045, FAM117B, MYL12A, U47924.2, TFIP11-DT, RANBP2, AMZ1, MIR23A, PHKG1, ENSG00000243022, HM13-IT1, RUSC1-AS1, IRF5, PES1, EIF3E, AC023115.1, NME5, KRABD4, ENSG00000228721, ZNF853, C20orf141, MT-ND4L,
PLXND1, SUPT20H, PSMA5, SF3B2, MYO18A, FLT3LG, DONSON, LINC03065, PTGR1, LINC00385, ZNF786, TMEM70, TANC1, SEMA4B, DMXL1, TPM3P9, RSRC1, SMYD4, AL512306.3, SERAC1, SLC25A4, GZF1, PHF21A, ZNF461, ALDH1L1,
AL139035.1, AC010163.1, PARP3, SMC3, BMPER, CHAF1A, ENSG00000258677, CLPTM1, DCTN4, RAD51B, ENSG00000255198, ENSG00000229758, KBTBD4, LOC101927608, AL109945.1, HSPA1L, AC093249.2, ENSG00000255427, LAPTM4A, EXOC4, SLC6A2, LINC00662, PPT1, DKK3, TRAPPC2L,
KRR1, DUSP15, WNT5B, BECN1, NSG1, GOT2, PDGFRL, C1orf21-DT, CCDC120, AC078846.1, UPK3B, EHMT2, BCL2L2, TGFBI, OPHN1, P4HB, ENSG00000263125, SNORA26, STING1, TYK2, NHSL2, CDK17, VEZT, SORT1, TIMP1,
CCZ1P1, RNU6-1177P, ENSG00000255254, AL589739.1, SLF1, CNPY4, LINC02981, UBALD1, SFXN5, GINM1, RASL12, NUP43, RTTN, FAAP20, MAPKAPK5-AS1, RDH14, ADNP, CLPP, ENSG00000227953, CD68, ANKEF1, PRKRA, PCNX4, STUM, ENSG00000260148,
ARPC2, PALM2, PTH2R, DET1, KBTBD6, IKZF4, NTMT1, NBR2, FRA10AC1, POLE3, CARHSP1, ENSG00000254732, ITPK1, OTOA, CTNNA2, POGK, PKP2, ZNF580, MIR638, CABLES1, CIB2, SLC35A4, ENSG00000283245, CTH, BRF1,
PXMP4, POLR2F-AS1, PPP1R12C, AC020891.3, ENSG00000272772, TSNAX-DT, PDCD1LG2, AL355306.2, TRAIP, NRF1, PRDM6, LOC107985876, ENSG00000233937, ENSG00000212127, RNA5SP178, SKP1, RNU4ATAC, AC018761.2, RBM45, ACADSB, NFATC4, GTSE1-DT, TIMM44, ERGIC2, FMNL3,
SNORD25, TZMP1, ENSG00000224157, AAAS, CROCCP3, ENSG00000283563, Z99774.1, GUSBP1, ZNF681, SUGP1, LOC105370185, ZNF746, NREP, LLPH-DT, NUTM2A-AS1, EIF5B, ENSG00000278874, SETD9, DDX59, PRDX2, GDF5, ATAD2, RGS10, TJAP1, COMMD4,
MKLN1, DCDC1, ENSG00000249057, KLF13, GCC2-AS1, AL136298.1, WDR45B, GPR6, PDXK, ENSG00000224467, AL162258.2, WDR24, MRPL16, C22orf15, PCID2, CASP3, ERLIN2, MAP9, SNORD50B, TIMP2, SRGAP2, MIR5708, BCAR1, LSG1, YDJC,
AL591848.3, SLC25A51, BORA, ENSG00000230061, TRIM2, RNA5SP237, TRIM9, NDUFA5, DCAKD, SIPA1L2, ABHD14A-ACY1, RN7SL688P, BHLHE40, UBN1, CEPT1, MAP4K3-DT, RRM2B, RNU5A-1, AC064836.3, COQ5, GGNBP2, CLSPN, ASB7, SRSF11, BSCL2,
SLC25A38, YIPF3, TNKS, ATAT1, EXD2, SIAH1, KANSL3, AC068831.6, ENSG00000258826, HLCS, ENSG00000242267, ZNF426-DT, AL009181.1, HOPX, TTC9B, ADD2, RIPOR3, LOC107984643, ERO1A, RELA, HGD, BUB3, DNAJC8, ZMYM4, NOCT,
MIR346, TM9SF4, TMEFF2, STAT6, PLPP4, COTL1, KHDRBS3, TRAJ37, PLCB4, DCLRE1C, NCOA2, PTGES3L, MIR4289, NIFK-AS1, PCDHGC4, DAG1, AL591845.1, AL392083.1, AC082651.4, KLHL24, STARD13, SVOP, ENSG00000203804, CPEB1-AS1, ZNF341-AS1,
C10orf53, USP48, RBM22, ENSG00000271680, ZNF432, ARAP1, AC007349.2, BRK1, LOC105369167, RNU6ATAC, TRADD, PTBP1, HPS4, PIGO, DNAJB9, GTF3C3, LINC02593, CALB1, NME1, AC211476.2, KIF22, PPM1K, PMS2, PJA1, MBLAC1,
ZNF527, STAG3L4, ZNF573, TCF25, PPP2R2B, GRIK3, PPP2R2C, SERINC1, GEMIN4, IRF6, VCPIP1, PDGFA, ENSG00000234323, INTU, SHC1, ENSG00000233491, ENSG00000282950, ATG4A, CUL4A, TTC12-DT, WDR93, TENT2, FLI1, B4GALT1-AS1, RBM48,
BRMS1L, ENSG00000236816, RN7SKP192, GLRX5, LVRN, BRSK2, TTC23, PPIL4, SEM1, CDH24, TAF1C, NUAK1, MAML3, PSMB3, NOA1, APBB3, RPL11P1, PRKCH, SAAL1, AL008721.2, TLE5, ENSG00000275646, LOC124900473, AP003774.1, AC080075.1,
MED1, TMEM68, MIR301A, C17orf75, ENSG00000272647, GTF3C2-AS2, SHOC2, ITGA2B, CCDC150, AC112220.2, TMEM69, RAB5IF, CREBBP, RUNDC1, ZNF385A, HNF4A-AS1, DGCR8, AC073323.1, KBTBD7, TMOD3, DRC10, CTSV, ENSG00000243300, VPS4B, ANKRD44,
GTF3C4, BEST1, H4C4, LINC02292, ENTPD7, MIR9-3HG, AATF, PNRC2, MTNAP1, RBM27, POM121, AHI1-DT, CFAP91, PPP1R15B, MIR3154, MICAL3, COG5, TRMT1L, AC012150.1, MIR7852, ATXN7L3B, TMEM170A, MAP4K3, CPSF7, RHOBTB2-AS1,
ADAMTS3, AC009779.5, MTBP, FES, LINC02863, ZFP30, DPYSL2, STAG3L3, AK4, DNM1, ZNF561-AS1, GPX3, KDM1A, AC067930.1, LEKR1, VPS28, LYL1, BRIP1, USP2, FBXO46, LINC02035, SHC4, PSME3, RAB37, SNX8,
ZNF827, JPH4, AC010336.1, ST7-AS1, NACAD, VPS72, PPEF1-AS1, AP001172.2, ARHGAP27P1-BPTFP1-KPNA2P3, ENSG00000260608, TMEM60, RNU1-132P, SLC35F1, MICAL1, PFDN4, ENSG00000273998, AC093248.1, AC005972.3, CACYBP, DHPS, AP3S2, AGRN, SEC61B, EIF3F, LINC02800,
CYP27B1, USP15, ENSG00000267002, ESF1, UBE4B, LENG8, TUBE1, SP1, ABCA11P, CSTF3-DT, RP1L1, IBTK, AC023421.2, STARD10, GATA3-AS1, AC006357.1, AC087623.3, LINC01638, LINC01864, FLJ30679, SMG7-AS1, BDNF-AS, ZNF821, THADA, SNORD118,
TSPAN17, APLP2, ENSG00000246889, LPCAT1, RASGEF1B, ZMPSTE24, MTHFD2L, STYXL1, TUT1, NEU4, SIDT2, TNNT2, THBS3, ZNHIT3, LINC02018, CLCNKA, DENR, NOD2, AC092675.1, GABRP, PCSK2, SSB, MRPL17, HCG20, LDLR,
RASGRP2, LINC00705, TSLIG1, EIF4G2, STARD4, AMBRA1, LAMA4, MLF2, Y_RNA, TARS1, WASH3P, BX284668.6, MYO7B, ITM2B, TAF1B, CLSTN3, NKAP, ZNF799, AL592295.4, UTP23, ENSG00000261423, SNORD95, NEURL3, RNF32-AS1, MNAT1,
ZDHHC11, ENSG00000258380, SH3TC1, EFR3B, SEMA6B, SMYD3-AS1, C6orf58, ANKRD36, EMILIN1, CHIC2, DPYSL5, CKAP2-DT, LINC00682, ENSG00000215067, STAC, DUSP11, RBM39, BNC2-AS1, ZNF775, SHQ1, ICAM2, KCNT2, EYS, AL023803.3, CLDN20,
PHACTR1, MED20, ABCA12, KPTN, WDR33, PALLD, KCTD1, ENSG00000236437, RNPC3P1, SLC46A1, METTL5, CNPY3, FLT1, UQCRB-AS1, KPNB1, NMD3, TIRAP, SCAT8, MIR4999, CHAC1, TMEM268, WDR26, THAP7, FDFT1, AP003174.1,
RAB3D, NDUFV3, MCM10, SNHG29, KCNQ1, CHMP1B, RASA1, TUBA1A, SESN3, RCC1, ELN, LOC124905258, DUT, HILPDA-AS1, MTMR9, GNL1, CDYL, LEFTY2, TMTC2, CCDC57, PFKFB2, BOD1L1, ENSG00000267583, ENSG00000232480, ENSG00000259555,
GALNT13, EIF2B4, ENSG00000237879, ALS2, ERVK3-1, STX2, MED18, CLDN12, AL358933.1, GTF3C2, CDC5L, LRRC28, LINC03235, EIF2B1, SNAP25-AS1, PPEF1, RAD1, TCF3, GIT1, AKR1B1, PHACTR3, TUSC1, ENSG00000214807, ENSG00000271727, PLCD1,
YWHAZ, ENSG00000245768, KDM4A, FBXO24, LOC105371200, LIN9, RNF208, UBA5, ISYNA1, CACNB4, INF2, SNX30, ZNG1E, ENOX2, AC022884.1, RNU6-823P, TM9SF1, TMEM263, PCLO, CCSAP, CFAP20DC, BRINP3-DT, SACK1D, AMIGO3, LOC107984948,
PTPN23-DT, NRDC, TEDC2-AS1, RCCD1, VEPH1, ANKRD13D, SIRPA, RPS27, MIR3680-1, UMAD1, AC025754.1, ENSG00000277809, HSPA12A, PITPNM2, PSPC1, MRM1, FAM66B, ENSG00000229204, H3C1, CIB4, PRAME-AS, LINC00898, GTPBP8, VMAC, RPP38-DT,
ATOH8, PRR14L, SIX4, FKBP1A, PIGBOS1, CACHD1, PRCP, IFT74-AS1, NACA, KDM1B, CRCP, C16orf95-DT, ENSG00000260443, LRP3, TRAJ57, TMEM130, AC005901.1, ATP6V1E2, DLG5, MCM8, RNU5E-4P, ZNF704, RPL5P14, LINC02392, ANKRD18B,
ENSG00000272752, UTP3, CMPK2, LINC02753, NSL1, CYCS, SPIRE1, IFI44, NOL7, PPP6R1, ENSG00000166272, G3BP2, N4BP2L1, ENSG00000158169, NHLRC3, U2SURP, SELENOI, HSF4, KRABD2, DLEU1-AS1, C12orf76, LOC284788, SQSTM1, ARHGEF3, DIRC3,
CENPT, IGHJ3, ITGA4, LOC124900285, SLC23A1, BCL2L11, BBS9, MFHAS1, AL596244.1, RPL36A-HNRNPH2, FERMT2, BAHCC1, UGDH, HSPB6, LAMC1, RPL23AP5, ATP5F1B, SOCS7, AL121583.1, ZNF467, ENSG00000257767, ENSG00000226859, ALDH3A2, PPP6C, INTS10,
TIMM29, LOC124900561, MSANTD3, ENSG00000280321, ENSG00000281311, MSX1, SPTBN1, ZYG11A, LEMD1-DT, ENSG00000242147, LMAN1L, RPL10P15, C11orf68, REEP6, SKIC2, UNC119, ENSG00000245330, MIR5695, CMKLR1, MINDY2, AL132801.1, ETNK1-DT, TNS2, WDR86, ASAP2,
PRXL2C, CCNI, ZNF575, ZNF281, HGS, UCHL1, ENSG00000205105, GVQW3, NDUFB7, PPP3CA, MTCL3, RNY4P18, CARD10, TMEM25, PTRH2, NSMF, TLN1, CBX8, PRC1, GBA1, CLDN5, AC005837.4, ARK2C, GGT5, TSC22D4,
SOS2, WDR25, ASXL2, ROCK1P1, ANGPTL6, SPNS1, SSH1, MIR616, SKAP1, NDUFA9, LRBA, DNAJC6, ZNF460, ZBED8L, CEBPZ, PROSER3, AKR1D1, AP001267.4, AC233702.9, UROD, RNU4-40P, CHRNB4, TSC22D1, DAB2IP, CRKL,
ENSG00000175170, RELB, ENSG00000260405, RNASEH2A, RNA5SP60, FDXACB1, ID1, ENSG00000196096, GABRB3, PBX2, ENSG00000224505, BOP1, SS18L2, MRPL55, MTND2P5, SLC9A1, MIR5587, FMN2, ZNF365, ENSG00000281039, ZNF687, PREX1, RPL39L, LINGO1, SLC35E4,
ENSG00000259370, ASPH, AC103724.3, ZNF670-ZNF695, LINC03007, DOK3, RPL6P3, CERS6, ENSG00000263963, SLC37A3, AC034102.3, MBD2, TRERF1, ALG1L9P, ATP8B2, FAM171B, CHN2, NUP42, DMTF1, TUBD1, SDCBP2, SH2D6, VWA8-AS1, DCP1A, ZNF594-DT,
C6orf89, GEMIN8, RRP9, ZNF570, AL137802.2, STRADA, CCDC146-AS1, NCOA4, ABAT, SPAG8, GPR162, NAXD-AS1, CCDC106, AC010768.2, PSD3, TXLNA, ENSG00000279363, ZNF165, CCDC92B, GPATCH3, ATN1, SPAG1, TRAPPC3L, SYAP1, AC005342.2,
RNVU1-2A, SPAG4, EIF3L, ENSG00000152926, SRRM3, AC074257.1, GPR63, CGNL1, ENSG00000274755, INSYN2B, ATP6V0E1, MITD1, AL022323.5, ERCC1, NVL, FAM3C, PFDN1, SNIP1, MKS1, POLB, PKP3, SMARCC1, PKN3, ANP32E, EMB,
AL513314.1, NLGN2, HIF1A, ENSG00000237945, AL138916.1, SYNGR2, AP3S1, DDX18, TMEM50A, KCNK4-CATSPERZ, GNB1, AC004870.4, TMEM18-DT, DGKH, ATP6V1G2, SLC25A45, THYN1, SAMD4B, LETM2, ENSG00000231584, DPYD, SPHK2, CSGALNACT1, FBXO21, MPC2,
RBM27-POU4F3, AL096869.3, NEURL2, SNHG19, NTNG2, LIMS2, LOC124904686, BEX4, IL6ST, AC068790.4, RUMY1, ENSG00000248924, MYNN, AL031848.2, AIG1, ENSG00000259251, ERRFI1, RNF149, AC016027.2, ARC, NFAT5, PPP4R3B-DT, TCP11L1, ENSG00000253603, YJU2,
DDB2, ADORA1, AC009148.1, SPART, GOLGA3, C1orf21, SPOPL, MRPL38, THG1L, MTA3, GFPT2, MIR425, BNIP3P8, PPP6R3, ATF6, PPP1R10, TLE6, BCAS3, EIF4G3, ACAA1, CHIT1, LDB2, ENSG00000275630, ENSG00000239332, ZNF787,
CHCT1, POLA2, PSMD3, AC018558.2, DPM2, ZSWIM6, C10orf143, CNTNAP2, UPF1, ZNF207, ZDHHC8, LY6K, JTB, RPAP2, WDR1, DDX5, MIR4500HG, AVPI1, CLMB, HIGD2B, AF213884.3, CORIN, MYO9B, HSPD1, CAPG,
SDCBP, IFTAP, AC120024.1, HAVCR2, FABP5P3, DNAJC2, ENSG00000228236, HSPA4, SCAMP5, CCDC157, TAF4B, PLEKHG5, EFCAB6-DT, BCAP29, AC108516.1, H2AZ1, C1RL-AS1, ENSG00000279878, GSTA9P, MTF2, ENSG00000264538, COX17, CYTH4, ACAD8, LINC03122,
AC008522.1, SERTAD4, LINC02249, ENSG00000279879, AC140481.2, ENSG00000230124, SNORA74, HMGXB4, HOXD3, MCRS1, HOXD1, TYW1, LARP4B, NSUN6, DKK2-AS2, FHOD3, BANF1, LRIG2, HIP1R, TBC1D16, ENSG00000283151, C5orf47, AC011396.1, SERTAD1, CD164,
ALG5, MYG1, ZNF10, KIF5A, CDCP2, TMEM101, NAPA, RESF1, MIR181C, ATP23, ENSG00000224318, LARP1B, LOC124900275, TULP4, AC026688.2, PCDHGC3, FBXW8, PACSIN1, HLA-L, LANCL1, ENSG00000258957, NACC2, DENND3-AS1, ARHGEF40, DPY19L2P1,
JAK3, ZNF674-AS1, CD151, GABARAPL1, PROX1-AS1, ASTE1, ENSG00000257327, IRAG1, PSMD1, SLC52A2, NEK4, INSIG2, ENSG00000213172, MIR3619, FNDC5, LRCH1, ELP2, TRIM24, ENSG00000224897, EPIC1, AL049612.1, PEX39, PEX10, TMTC1, ATP4A,
LINC02288, CAPRIN2, ZNF737, SEC24D, AL928654.2, TNXB, RPUSD4, SUPT7L, AC100778.3, ENSG00000279631, MIR6835, STK25, CCDC43, FRS2, RRP7A, UICLM, KANK1, ACADM, ATP13A1, EIF2B5, ZFAND3-DT, PER2, CTDSPL2, BARD1, MMS19,
KRTCAP2, CACUL1, AOX1, HOXD10, GATAD1, ENSG00000199730, CYB5B, SASH1, ASL, PLEKHA8, TYRP1, BTAF1, ENSG00000223508, RSPRY1, AP001107.2, KLC2, ENSG00000204709, NTRK3, ENSG00000275294, XRCC3, HLTF, GSTO2, NHLRC2, SGO1, CCT4,
TLCD3B, BATF2, H2BC9, FANCD2, AC245041.2, ROR1-AS1, ENSG00000274259, LGALS3, WDR89, GRHPR, CFAP126, VOPP1, AC009133.4, TBL2, PRKCZ, ABCD4, GPR39, ENSG00000244036, AC000123.1, ENSG00000258017, ENSG00000273297, LAMB4, ENSG00000253817, FALEC, LACTB2,
GUSB, FZD1, PTPN21, SUGT1-DT, XPO1, SYT11, ZNF619, MRGPRX3, AL162591.2, ENSG00000228201, AC068492.1, PALMD, SULT1C4, C8orf33, PVALEF, TK1, AP000721.2, CITED1, POLR1HASP, DENND6A-DT, LINC02691, DAZAP2, OSCP1, AC008608.2, LRRC20,
TIGD4, LINC00856, RNASEK-C17orf49, LINC02166, ANO6, STX12, SLC15A2, CCDC121, AL157400.5, FAM114A2, POLR2E, GLE1, GRAMD1A, ENSG00000280194, GOT1, NUBP1, RNU7-124P, MEGF8, AC013565.3, ENSG00000259929, LINC02268, HMGN3, CENPF, GTPBP2, LINC01348,
FNTB, RNY4, AC068308.1, ZNF8-ERVK3-1, NCK2, AC006150.1, ALOX5AP, PACSIN2, DPT, ZBTB45, CMTM5, ABCC8, CDKL5, AC026780.2, ROM1, ENSG00000233038, BKGD, ITGB8, SNORD15A, SNORA7A, CTDSP2, TLE3, VCP, ZNF341, ACOT7,
CSMD2, BTK, TTYH2, PRR5L, MT-TV, PXN-AS1, BAX, IGFBP3, RP9P, BX470209.2, MIDN, GATA6-AS1, WBP11, TNIP2, LUCAT1, UFL1, NAV2, PDE4D-AS1, KLHL9, GPAA1, DOP1A, LINC02572, RNU5E-6P, ZFP82, PCGF1,
LOC124904890, ARG2, ENSG00000234494, TRCR1, DDX11, TMEM242, ENSG00000237138, FYN, SON, AC080013.5, AHSA1, LOC105379327, DKC1, SAV1, MTUS1, CRYGN, RC3H1-DT, RNU6-920P, RNF225, PIGV, TH2LCRR, UGDH-AS1, S100A11, TMEM147-AS1, HNRNPA1,
TMEM214, JAGN1, SEMA5B, DGKA, ENSG00000269859, PRR18, DTX3, RIOK1, ARSF, SLC38A2, ARHGAP12, KRT8P5, COQ7-DT, AQP6, RDH10-AS1, PBX4, FAM8A1, SETX, STOX1, PSMB4, SMARCAD1-DT, ENSG00000231802, GADD45G, PCDHAC2, RSRC2,
DHX57, CDC42EP4, ZNF436-AS1, THEM5, AC011479.2, RPL27P3, KIF26B, LUC7L, AGA, RUFY1, KATNAL1, UQCC5, ENSG00000234352, LAMA5-AS1, POLR2H, SSR1, RPL21, G6PC3, LAMTOR5-AS1, BLACAT1, RNF114, PXDN, NFYB, GSTT4, TMEM230,
CELF3, ZNF688, ASPG, ACVR1C, MAP3K6, PPM1G, NARF, SETD2, ZSCAN12, PHTF2, DNM2, ZBTB38, PIGX, SYCP2L, RAP1GAP2-AS1, SERPINH1, MIR5188, ARHGEF37, TSPYL4, H2AC4, DRC12, AC005324.5, CUEDC1, TMEM147, AL353604.1,
AC027801.3, SERINC2, ZNF433-AS1, DDX42, HSPB7, ENSG00000240579, SAMD4A, C1D, ARIH2, TGFB3, EIF3G, ASH2L, CAST, CCNYL1, TACC3, LOC124902860, ZBED5-AS1, NABP2, CFAP206, FGL1, CLMN, PPP3R1, UGGT2, AC010319.3, KIF17,
ITIH3, AHCY, CDC50B, ATP6V1G2-DDX39B, GPR107, GPBP1L1, SDC2, CFAP410, APP-DT, PIH1D2, PUS7L, CHL1, DENND5A, EGFR, CHCHD4, STMP1, SCAPER, USP7, RPL15, PRTFDC1, P2RX4, ZNF410, GHRL, LINC01250, MAN1C1,
IAH1, FAM229B, CCT3, ENSG00000258691, SCN3B, LINC01970, UCKL1, NKX6-3, PSMB7, AC098934.4, LSM5, MTHFD1L, OLFML2B, GUF1, ECE2, ENSG00000224361, ENSG00000279004, COPS7B, WNK4, APBB2, RAD21-AS1, NQO1, ZNF519, AP5M1, ZNF442,
TIMM10, HAUS3, MIR1302-3, TNKS2-DT, ZNF221, TNKS2, AC009309.1, STK32B, ZNF805, AC104623.1, PDLIM2, HDAC5, ERI2, DNAJB8, TMEM246-AS1, KIFC1, PIK3R2, FSD1L, SPRY4, GCK, CREBRF, DEDD, ENSG00000258325, ENSG00000279114, ETFA,
WSPAR, VN1R38P, CCDC117, AL157413.1, RTN4RL1, PDE8A, HEXB, ENC1, C14orf180, GPBAR1, RAB11FIP5, ENSG00000226314, GPRC5D-AS1, CRIP2, UBE2S, SUPT4H1, MXI1, ARL6IP6, AC023403.1, DPP8, ZC3H11A, HPS5, SERF2, ENSG00000228044, PET100,
SARNP, TJP2, LYN, FKBP8, DNM3, ELOC, TMEM177, ENSG00000233836, TRAPPC3, ARAF, RMRP, CREB3, RNA5SP304, METRN, EFR3A, DNAJA2-DT, ENSG00000273189, GACAT3, MALSU1, VPS37B, CA12, ZNF202, METTL2B, DDC, BAIAP2,
TLX2, CYP2J2, MAGIX, GALM, SLC33A2, TLX3, AL133260.2, CEP104, EBP, CCDC88C, RPL13AP11, ENSG00000231188, PTPN23, RPS5P5, BAZ1B, MYC, OSBPL11, GAS5, ENSG00000247699, AMDHD1, MIR153-1, SIRT6, TRPC2, XRRA1, SNRPE,
AC092944.1, CCND1, SYS1, NQO2-AS1, RAD52, C9orf72, ESCO1, CMC1, RBMS3-AS3, ENSG00000251537, HERC3, PLEKHM1P1, LRSAM1, NBAS, STK10, PCDH9, AC073257.1, ENSG00000242073, AC003102.1, ANXA6, DENND2B, HOXB5, SLC39A14, RNF19A, ARL14EP,
ENSG00000225779, MIR1206, LOC124900557, LGI2, ENSG00000256196, LMBR1, PFKM, C10orf88, DBH, LOC283038, TMEM37, RNU1-1, PIKFYVE, CBLB, ENSG00000230899, KAT6B, PUS3, LOC124902769, CARS1, EEF1A1P8, CDC123, MRPL10, RPL36A, TMEM87A, LERFS,
STXBP2, LRRC19, DNAJB5-DT, DRC4, FBXO22, HSPD1P14, FGGY, USP19, CCDC61, CKAP4, CYP2C23P, N4BP1, ARL6IP1, FAM167A, PAXIP1, LRRC43, MIR4674, HEATR6, RPL24, DENND4B, ALDH1B1, LCN6, ZNF385D, AP2A2, MTMR3,
AC009570.1, SIPA1L1, NAMPT-AS1, SSTR3, VAPB, TMEM108, RPL37A-DT, GSTK1, ENSG00000171570, CDC34, CYP1B1-AS1, ADPGK-AS1, ARHGEF19, HOXC5, AL031432.3, ETV1, CCDC38, TMEM18, ENSG00000260657, CCDC88A, APOC3, USHBP1, FECH, RAB8B, LINC00240,
ENSG00000231906, SKA3, MINDY2-DT, C9orf43, CYP20A1, ROBO1, PGLS, ENSG00000279071, AL008718.2, NINJ1, TAGAP-AS1, RNU11, FAM120A, NUB1, LOC124900316, ARHGAP32, COLQ, WDR35, TRIM33, AC009486.1, NECTIN1, TGFB2, MEMO1, HRK, NME1-NME2,
RN7SL258P, IGHJ1, LNPK, NDRG4, GALNT11, DYNC2I1, CCZ1B, TNFRSF21, SYCE2, ZZZ3, LBH, ZNF664, TSPAN33, CENPS, SFR1, ENSG00000228288, TMEM64, PNPLA4, OPTN, CETN3-AS1, TMX4, SDCBP2-AS1, WDR83, RNF38, ARL1,
SRP72, NORAD, TIMM17A, COL18A1, SUDS3, MARCHF6, LOC100506444, AL663074.1, ENSG00000253852, NR3C1, SFSWAP, ACP3, RN7SL147P, MIR4783, SLC26A2, SH3BGRL2, RPL26L1, MIR3660, FOXN2, RPL13AP17, KLHL5, ZNF501, ILF2, COX6B2, KHNYN,
ENSG00000248121, AC015813.1, ZNF419, MIRLET7IHG, TSC22D2, C12orf57, ANG, RPL13P5, ENSG00000235354, KIAA0513, RN7SL382P, ENSG00000227671, AL031665.2, GSTCD, UBE2D2, SAMD13, MIS18A, ENSG00000236681, ZNF35, MIR1915, ZSCAN21, TVP23B, ZNF112, TAF1A, KRT7,
SLC25A25, RAB33A, LOC124900193, HVCN1, ZNF444, DNAJC27-AS1, AC073657.1, LAMTOR4, CLDN4, TCFL5, ACIN1, ENSG00000224579, MMP24OS, HERC2, RMI1, SNORD54, CAT, RCAN3, SCO1, ZNF362, ENSG00000268744, LOC102723566, DDX1, CABP7, MKRN2,
ZFP36L2, RBM28, LOC105274304, ENSG00000283352, RABL3, ENSG00000238166, CCDC85C, GRIN2C, ZNF595, CISD3, ZNF823, ZSCAN9, ENSG00000263212, EHD2, PTPN14, ENSG00000283228, ALDH4A1, LPGAT1-AS1, KAT2B, TOMM40, RBMS3-AS1, APTX, COX8A, TMEM191A, MIR1288,
MEIOC, LGALS8-AS1, AC005229.4, MIR155HG, AFF4, PLK4, LGI1, RPUSD2, MAP7D1, FZD5, SNHG17, SLAIN2, AC008080.3, ARID1B, EPN1, LSP1, GH1, FKBP14, DNAJB2, TANK, ZCCHC3, ATXN7L3, TMEM79, UBE2V1P10, CTTN,
TSHZ1, AC004837.2, LOC400622, CRTC3, B4GAT1-DT, GPR176, ARIH2OS, SFPQ, ZFAS1, CDC37L1, AC134349.1, ZNF45, WNT5A, PALM, ZNF732, ENSG00000248347, AC026191.1, ENSG00000282501, TG, PXDC1, RNA5SP283, KDM5C, PARP9, WASHC4, ENSG00000260493,
PIH1D1, APC2, PSMA6, SLC66A1, ZNF629, ENSG00000260170, NKAPP1, RBPJL, ERN1, PRLHR, NEFM, PLAGL2, DNMT3A, ENSG00000230530, MPRIP, MADCAM1, ENSG00000245958, STK32C, PFKFB4, DPF1, SLC19A1, ANKIB1, SMG1P1, WDR38, TUBA1B,
SLC35G2, SCAMP2, BOLA1, GPANK1, VDAC3, BROX, NEAT1, SEC22B, S100A2, IKZF2, OASL, MKRN1, TMCO4, AGBL5, ENSG00000263917, RNASEH1, ANKRD24, DTNA, FILIP1, RXFP4, METTL9, ENSG00000274468, RARA, ST6GAL1, TEK,
R3HDM2, ENSG00000256861, PGF, SNHG25, ENSG00000235363, GSTO1, PDLIM3, AC118553.1, ENSG00000256646, UBE2W, HAUS8, RAB13, LOC124902479, RAET1E-AS1, TTLL7, GRAMD4, RFX5-AS1, ENSG00000251374, NNMT, CREB1, ATAD2B, ZNF217, ZNF420, DCAF13, MTCO3P12,
NBEA, AL162171.1, YWHAE, GART, MT-TP, ZNF16, PDCD4, ROGDI, SNORD56B, BCAT1, ENSG00000178457, AC006449.1, TM4SF1, AKIP1, MAOA, AC110769.2, ENSG00000228477, TAF15, HDAC4-AS1, HSPA1A, MARK4, SIGIRR, DLG1, TEX14, AC142472.1,
CCNO, STX3, NAA38, RNPEP, PRKAA1, TRPC1, RNU2-63P, NDRG2, DNAJC4, MIR454, NANS, RAPGEF4, SLC39A3, PBX1-AS1, PRPF4, GATA2, ZNF23, PHF7, PLD1, KIF3B, NAPEPLD, CAPN1, PNMT, APOOL, CTSF,
MEF2C, EXOSC2, MHENCR, SLC25A33, RNU4-1, EVA1B, RPE, USP14, PHACTR4, RGS12, ZYX, CAMLG, RFX5, PRDM15, DNHD1, SNORD58B, ZCCHC2, NUMA1, ENSG00000273270, ENSG00000254699, RN7SL665P, H3C7, GCC2, AC053503.5, RIIAD1,
SNHG20, SEMA3E, UFD1-AS1, AC010745.4, MTMR10, TPPP3, ENSG00000218180, ENSG00000255085, ENSG00000262708, EIF4A1, LOC100996660, MED13, CSNK1G2, LRRC46, TMEM30A-DT, NEK8, ENSG00000263312, BLOC1S5, TIGD2, LIFR, VAC14, RPS2P46, UNC5B, ENSG00000267174, GSE1,
ENSG00000272663, FBXO36, PLEKHA5, DNASE1, AVL9, B4GALT4, CABCOCO1, FDPS, MIR4705, IP6K1, RNVU1-7, AL365205.4, ENSG00000248235, R3HCC1L, ENSG00000234816, RPS6KL1, FAM53A, ENSG00000276229, MAST2, BAP1, LINC02097, RHOQ, ENSG00000248993, AC026471.5, PLEKHM2,
H2AZ2, ENSG00000240490, LINC00910, YWHAQ, PEX5, PTN, POC1A, PEX11G, MAPKBP1, TRBV6-4, PFKFB3, ACOT8, ENSG00000229582, DSTYK, AQR, UVRAG, RASL10B, AC008808.1, AC008154.1, MIR762HG, ENSG00000253882, TDRD7, LBR, CD302, MYDGF,
ACP2, POC1B-GALNT4, KDM4B, DCLK1, SH3YL1, CHTF8, ENSG00000262660, LINC02725, RNU6-1, TARS2, CRACD, YIPF7, LOC124901995, CDC14A, PPT2-EGFL8, NCAM1-AS2, LINC02723, SYT3, RNY3P11, DPY19L1, ENSG00000236255, MAPK8, RNGTT, ENSG00000232098, AC002310.2,
GRIA2, LINC01260, ADRA1D, OBI1, SLF2, NT5DC2, RNA5SP245, PRPF3, CSMD3, ENSG00000254860, MRPS28, UPF3A, ZNF548, SNX27, SENP2, HK2, SOX9-AS1, DOCK10, PHF3, LINC01111, ENSG00000271526, ADAP2, ATP1A1-AS1, ACER2, CHST12,
NHSL3, UTS2B, IKZF5, AC011445.1, EXOC5, ENSG00000225513, AC010761.4, SMARCD3, DUSP1, AC069185.1, ENSG00000271232, ENSG00000230525, ENSG00000282358, ENSG00000278918, MPHOSPH8, PRKCSH, LEMD2, MIER1, ARHGAP15, ING1, RNU5E-1, ENSG00000258399, ENSG00000223815, RNU6-559P
